Pneumovirus Infections
Mus musculus, Rat Genome Database disease ontology annotations

Infections with viruses of the genus PNEUMOVIRUS, family PARAMYXOVIRIDAE. This includes RESPIRATORY SYNCYTIAL VIRUS INFECTIONS, an important cause of respiratory disease in humans.

Identifier: DOID:9001953
Synonyms: pneumovirus infection
Parent terms: is a Pneumovirinae infections
Child terms with annotated genes: respiratory syncytial virus infectious disease (65)
Evidence codes: IEP expression pattern; IMP mutant phenotype

Genes annotated directly (3):
- Pdcd1 (programmed cell death 1): treatment, IMP PMID:25339663
- Il21 (interleukin 21): IEP PMID:22238461
- Il21r (interleukin 21 receptor): IMP PMID:22238461

Further genes annotated to more specific terms (64):
- Ace2 (angiotensin converting enzyme 2)
- Aicda (activation-induced cytidine deaminase)
- Ccl1 (C-C motif chemokine ligand 1)
- Ccl11 (C-C motif chemokine ligand 11)
- Ccl17 (C-C motif chemokine ligand 17)
- Ccl5 (C-C motif chemokine ligand 5)
- Ccr5 (C-C motif chemokine receptor 5)
- Cd1d1 (CD1d1 antigen)
- Cd274 (CD274 antigen)
- Cd28 (CD28 antigen)
- Cftr (CF transmembrane conductance regulator)
- Cx3cr1 (C-X3-C motif chemokine receptor 1)
- Cxcl1 (C-X-C motif chemokine ligand 1)
- Cxcl10 (C-X-C motif chemokine ligand 10)
- Cxcl15 (C-X-C motif chemokine ligand 15)
- Cxcl9 (C-X-C motif chemokine ligand 9)
- Cxcr3 (C-X-C motif chemokine receptor 3)
- Dnase1 (deoxyribonuclease I)
- Gc (vitamin D binding protein)
- H2-M3 (histocompatibility 2, M region locus 3)
- Icam1 (intercellular adhesion molecule 1)
- Ifng (interferon gamma)
- Il10 (interleukin 10)
- Il13 (interleukin 13)
- Il17a (interleukin 17A)
- Il18 (interleukin 18)
- Il1rl1 (interleukin 1 receptor-like 1)
- Il27 (interleukin 27)
- Il2ra (interleukin 2 receptor, alpha chain)
- Il33 (interleukin 33)
- Il5 (interleukin 5)
- Il5ra (interleukin 5 receptor, alpha)
- Il6 (interleukin 6)
- Il9 (interleukin 9)
- Irf1 (interferon regulatory factor 1)
- Marco (macrophage receptor with collagenous structure)
- Mir21a (microRNA 21a)
- Mmp2 (matrix metallopeptidase 2)
- Mmp9 (matrix metallopeptidase 9)
- Muc5ac (mucin 5, subtypes A and C, tracheobronchial/gastric)
- Mx1 (MX dynamin-like GTPase 1)
- Ngf (nerve growth factor)
- Ngfr (nerve growth factor receptor (TNFR superfamily, member 16))
- Nos2 (nitric oxide synthase 2, inducible)
- Pde12 (phosphodiesterase 12)
- Ripk3 (receptor-interacting serine-threonine kinase 3)
- Rsad2 (radical S-adenosyl methionine domain containing 2)
- Sarm1 (sterile alpha and HEAT/Armadillo motif containing 1)
- Scgb1a1 (secretoglobin, family 1A, member 1)
- Sftpa1 (surfactant associated protein A1)
- Sftpb (surfactant associated protein B)
- Sftpc (surfactant associated protein C)
- Sftpd (surfactant associated protein D)
- Tac1 (tachykinin 1)
- Tacr1 (tachykinin receptor 1)
- Ticam1 (TIR domain containing adaptor molecule 1)
- Tlr2 (toll-like receptor 2)
- Tlr3 (toll-like receptor 3)
- Tlr4 (toll-like receptor 4)
- Tlr6 (toll-like receptor 6)
- Tlr7 (toll-like receptor 7)
- Tlr8 (toll-like receptor 8)
- Tnf (tumor necrosis factor)
- Tslp (thymic stromal lymphopoietin)
